Compounds and their targets, Probes & Drugs
Organism: Homo sapiens

PD193853: KRAS (inhibitor; covalent)
PD193854: KRAS (inhibitor; covalent)
PD193993: KRAS (inhibitor; covalent)
PD194051: KRAS (inhibitor; covalent)
PD194173: KRAS (inhibitor; covalent)
PD194210: KRAS (inhibitor; covalent)
PD194320: KRAS (inhibitor; covalent)
PD194321: KRAS (inhibitor; covalent)
PD194322: KRAS (inhibitor; covalent)
PD194324: KRAS (inhibitor; covalent)
PD194325: KRAS (inhibitor; covalent)
PD194754: KRAS (inhibitor; covalent)
PD194755: KRAS (inhibitor; covalent)
PD194847: KRAS (inhibitor; covalent)
PD194849: KRAS (inhibitor; covalent)
PD194984: KRAS (inhibitor; covalent)
PD195023: KRAS (inhibitor; covalent)
PD195224: KRAS (inhibitor; covalent)
PD195573: KRAS (inhibitor; covalent)
PD195574: KRAS (inhibitor; covalent)
PD195599: KRAS (inhibitor; covalent)
PD193446: KRAS (inhibitor; covalent); HRAS (inhibitor; covalent)
PD168294: KRAS (inhibitor; covalent; biochemical pActivity 5.36; cellular pActivity 5.36)
FRF-01-116: KRAS (inhibitor; covalent; biochemical pActivity 5.38)
PD168330: KRAS (inhibitor; covalent; biochemical pActivity 5.48; cellular pActivity 4.24)
PD194169: KRAS (inhibitor; covalent; biochemical pActivity 5.56; cellular pActivity 4.95)
ARS-853: KRAS (inhibitor; covalent; biochemical pActivity 5.77; cellular pActivity 5.78)
PD194168: KRAS (inhibitor; covalent; biochemical pActivity 6.2; cellular pActivity 4.94)
PD168417: KRAS (inhibitor; covalent; biochemical pActivity 6.3)
PD168395: KRAS (inhibitor; covalent; biochemical pActivity 6.48)
K-Ras G12C-IN-4: KRAS (inhibitor; covalent; biochemical pActivity 6.94; cellular pActivity 6.66)
KRAS G12C inhibitor 15: KRAS (inhibitor; covalent; biochemical pActivity 8.3)
PD195206: KRAS (inhibitor; covalent; cellular pActivity 4.3)
PD195342: KRAS (inhibitor; covalent; cellular pActivity 8.0)
PD179602: KSI (biochemical pActivity 4.2)
APS-2-79: KSR2 (biochemical pActivity 6.92)
PF-04859989: KYAT3 (biochemical pActivity 5.0); AADAT (covalent; biochemical pActivity 7.74); KYAT1 (biochemical pActivity 4.59)
m-Hydroxyhippuric acid: KYNU (biochemical pActivity 4.22)
JNJ-8003: L (biochemical pActivity 9.16; cellular pActivity 9.43); P (biochemical pActivity 9.16; cellular pActivity 9.43)
LUMICITABINE: L (inhibitor; drug target)
